Set: deadenylation-dependent decapping of nuclear-transcribed mRNA (GO:0000290)
Species: Caenorhabditis elegans
Database: WormEnrichr library Coexpression Predicted GO Biological Process 2018
Set type: genes predicted for the term from their co-expression with genes already linked to it

Genes (91):
sut-6, lmn-1, bath-41, mei-1, ssup-72, ung-1, tbp-1, tdp-1, rfc-3, mdf-2, lrr-1, bath-42, capg-2, F56F11.4, fbxl-2, hel-1, cyb-1, gtf-2F2, zipt-2.4, ifet-1, mcm-4, bir-1, T07F8.4, zhp-3, plk-1,
flh-1, act-2, efl-1, bub-3, lin-65, cyy-1, wapl-1, dpff-1, prps-1, ani-1, ify-1, cdk-1, wdr-5.1, hsr-9, dscc-1, ran-1, gfl-1, kbp-2, imp-1, mig-5, rpa-1, zen-4, pen-2, cyb-2.2, slx-1,
pri-1, lag-1, tsp-12, nasp-2, npp-19, lin-35, ubc-7, gld-3, thk-1, rnr-2, mes-4, mcm-10, rnr-1, orc-5, set-1, ari-1.2, mys-1, npp-18, mcm-7, bud-31, mes-1, fzy-1, rpa-2, cdl-1, tbg-1,
dsh-2, pig-1, pigv-1, ergo-1, prp-19, pcn-1, swsn-2.2, mis-12, row-1, lin-53, ctf-4, mrg-1, T19H12.2, tba-1, lin-54, rae-1
